Organism: Homo sapiens
Source: Probes & Drugs

Targets (5):
- NR3C2 (nuclear receptor subfamily 3 group C member 2): agonist; biochemical pActivity 9.9; cellular pActivity 9.35
- PRKAA2 (protein kinase AMP-activated catalytic subunit alpha 2): biochemical pActivity 8.89
- SERPINA6 (serpin family A member 6): biochemical pActivity 6.28
- SHBG (sex hormone binding globulin): biochemical pActivity 5.32
- SLC12A1 (solute carrier family 12 member 1): blocker

Compound: ALDOSTERONE
